Pathway: fibrinolysis pathway
Species: Homo sapiens
Database: Rat Genome Database Pathway Ontology annotations
Description: The steps leading to the activation of plasminogen and the subsequent breaking down of a fibrin clot - the product of the coagulation cascade.
Identifier: PW:0000481
Parent terms: part of cardiovascular system homeostasis pathway
Evidence codes: TAS traceable author statement

Genes annotated directly (12):
- SERPINA5 (serpin family A member 5): TAS PMID:26149056
- CPB2 (carboxypeptidase B2): TAS PMID:26149056
- SERPINE1 (serpin family E member 1): TAS PMID:26149056
- SERPINB2 (serpin family B member 2): TAS PMID:26149056
- PLAT (plasminogen activator, tissue type): TAS PMID:26149056
- SERPINF2 (serpin family F member 2): TAS PMID:26149056
- FGB (fibrinogen beta chain): TAS PMID:26149056
- SERPINE2 (serpin family E member 2): TAS PMID:26149056
- PLG (plasminogen): TAS PMID:26149056
- PLAU (plasminogen activator, urokinase): TAS PMID:26149056
- FGG (fibrinogen gamma chain): TAS PMID:26149056
- FGA (fibrinogen alpha chain): TAS PMID:26149056
